# GOMF_NUCLEAR_IMPORT_SIGNAL_RECEPTOR_ACTIVITY

Organism: Homo sapiens
Source: MSigDB 2026.2.Hs, GO molecular function

nuclear import signal receptor activity

Members (23):
- KPNA6 (karyopherin subunit alpha 6)
- TNPO2 (transportin 2)
- KPNA7 (karyopherin subunit alpha 7)
- IPO5 (importin 5)
- TNPO3 (transportin 3)
- IPO11 (importin 11)
- IPO9 (importin 9)
- TMCO6 (transmembrane and coiled-coil domains 6)
- KPNA3 (karyopherin subunit alpha 3)
- TNPO1 (transportin 1)
- SNUPN (snurportin 1)
- NUTF2 (nuclear transport factor 2)
- RANBP6 (RAN binding protein 6)
- KPNA2 (karyopherin subunit alpha 2)
- HIKESHI (heat shock protein nuclear import factor hikeshi)
- IPO4 (importin 4)
- KPNB1 (karyopherin subunit beta 1)
- KPNA1 (karyopherin subunit alpha 1)
- IPO8 (importin 8)
- IPO13 (importin 13)
- IPO7 (importin 7)
- KPNA5 (karyopherin subunit alpha 5)
- KPNA4 (karyopherin subunit alpha 4)

Exact source: GO:0061608
